Curated Gene Ontology annotations of one organism
Evidence codes: EXP inferred from experiment; IDA direct assay; ISS sequence or structural similarity

carbon fixation by 3-hydroxypropionate cycle (biological process, GO:0043427)
- Msed_1456 (3-hydroxypropionyl-coenzyme A synthetase): involved in, IDA PMID:18165310

cytoplasm (cellular component, GO:0005737)
- Msed_0579 (DNA-binding protein 7): located in, EXP PMID:27853299

proteasome core complex, alpha-subunit complex (cellular component, GO:0019773)
- psmA (Proteasome subunit alpha): part of, ISS

3-hydroxypropionyl-CoA dehydratase activity (molecular function, GO:0043956)
- Msed_2001 (3-hydroxypropionyl-coenzyme A dehydratase): enables, IDA PMID:19429610

3-hydroxypropionyl-CoA synthetase activity (molecular function, GO:0043955)
- Msed_1456: enables, IDA PMID:18165310

acetyl-CoA synthetase activity (molecular function, GO:0003987)
- Msed_0406 (4-hydroxybutyrate--CoA ligase 1): enables, IDA PMID:23258541
- Msed_0394 (4-hydroxybutyrate--CoA ligase 2): enables, IDA PMID:23258541

acryloyl-CoA reductase (NADH) activity (molecular function, GO:0043958)
- Msed_1426 (Acryloyl-coenzyme A reductase): enables, IDA PMID:19429610

acryloyl-CoA reductase (NADPH) activity (molecular function, GO:0043957)
- Msed_1426: enables, EXP PMID:19429610

fructose 1,6-bisphosphate 1-phosphatase activity (molecular function, GO:0042132)
- fbp (Fructose-1,6-bisphosphate aldolase/phosphatase): enables, EXP PMID:20348906

fructose-bisphosphate aldolase activity (molecular function, GO:0004332)
- fbp: enables, EXP PMID:20348906

ketol-acid reductoisomerase activity (molecular function, GO:0004455)
- ilvC (Ketol-acid reductoisomerase (NAD(P)(+))): enables, EXP PMID:25172159

medium-chain fatty acid-CoA ligase activity (molecular function, GO:0031956)
- Msed_0406: enables, IDA PMID:23258541
- Msed_0394: enables, IDA PMID:23258541

propionate-CoA ligase activity (molecular function, GO:0050218)
- Msed_0406: enables, IDA PMID:23258541
- Msed_0394: enables, IDA PMID:23258541

Organism: Metallosphaera sedula DSM 5348
